Compound: PD129048
Species: Homo sapiens
Database: Probes & Drugs

Targets (4):
- PDK1 (pyruvate dehydrogenase kinase 1): biochemical pActivity 7.05
- PDK2 (pyruvate dehydrogenase kinase 2): biochemical pActivity 7.05
- PDK3 (pyruvate dehydrogenase kinase 3): biochemical pActivity 7.05
- PDK4 (pyruvate dehydrogenase kinase 4): biochemical pActivity 7.05
